Organism: Homo sapiens
Source: DSigDB
Evidence: PubChem bioassay activity

Targets (12):
- AHR (aryl hydrocarbon receptor)
- AR (androgen receptor): Potency 11.8832 uM; Ratio Potency (uM) 18.2807 uM
- CSF1R (colony stimulating factor 1 receptor): 7.9 uM
- ESR1 (estrogen receptor 1): Potency 13.4481 uM; Ratio Potency (uM) 16.9301 uM
- KIT (KIT proto-oncogene, receptor tyrosine kinase): 2.3 uM; None 2.8 uM; None 6.5 uM
- NR1H4 (nuclear receptor subfamily 1 group H member 4): Potency 29.847 uM
- PDGFRA (platelet derived growth factor receptor alpha): 4.9 uM
- PDGFRB (platelet derived growth factor receptor beta): 2.0 uM
- PPARD (peroxisome proliferator activated receptor delta): Potency 29.847 uM
- PPARG (peroxisome proliferator activated receptor gamma): Potency 26.6011 uM
- TDP1 (tyrosyl-DNA phosphodiesterase 1): Potency 10.5931 uM; Potency 13.3359 uM
- YES1 (YES proto-oncogene 1, Src family tyrosine kinase): Potency 0.3075 uM

Compound: Pazopanib
